BUTABARBITAL
Homo sapiens, DGIdb

Targets (10):
- CHRNA4 (cholinergic receptor nicotinic alpha 4 subunit): TEND, TdgClinicalTrial
- CHRNA7 (cholinergic receptor nicotinic alpha 7 subunit): TEND, TdgClinicalTrial
- GABRA1 (gamma-aminobutyric acid type A receptor subunit alpha1): TEND, TTD, TdgClinicalTrial
- GABRA2 (gamma-aminobutyric acid type A receptor subunit alpha2): TEND, TdgClinicalTrial
- GABRA3 (gamma-aminobutyric acid type A receptor subunit alpha3): TEND, TdgClinicalTrial
- GABRA4 (gamma-aminobutyric acid type A receptor subunit alpha4): TEND, TdgClinicalTrial
- GABRA5 (gamma-aminobutyric acid type A receptor subunit alpha5): TEND, TdgClinicalTrial
- GABRA6 (gamma-aminobutyric acid type A receptor subunit alpha6): TEND, TdgClinicalTrial
- GRIA2 (glutamate ionotropic receptor AMPA type subunit 2): TEND, TdgClinicalTrial
- GRIK2 (glutamate ionotropic receptor kainate type subunit 2): TEND, TdgClinicalTrial
